Phenotype: loss of template switch-mediated chromosomal rearrangement during replication fork processing
Species: Schizosaccharomyces pombe
Database: PomBase single-locus phenotype annotations
Description: A cell phenotype in which the increase in gross chromosomal rearrangements that normally results from synthesis template switching during processing of arrested replication forks is diminished or abolished.
Identifier: FYPO:0004026
Parent terms: is a loss of gross chromosomal rearrangement during replication fork processing

Genes whose perturbation gives this phenotype (3):
- pcf1 (histone H3-H4 chaperone, CAF assembly factor (CAF-1) complex subunit A Pcf1): pcf1-PIPmut (amino_acid_mutation, Not assayed or wild type, gel electrophoresis) PMID:25313826; pcf1delta (deletion, gel electrophoresis) PMID:25313826
- pcf2 (CAF assembly factor complex subunit B Pcf2): pcf2delta (deletion, gel electrophoresis) PMID:25313826
- pcf3 (CAF assembly factor complex subunit B Pcf3): pcf3delta (deletion, gel electrophoresis) PMID:25313826
